# UCUGGGA

Organism: Mus musculus
Source: miEAA, miRBase Seed family mature

microRNAs (2):
- mmu-miR-6907-5p
- mmu-miR-7019-5p
